GO0001077 rna polymerase ii binding in positive regulation of transcription
Rattus norvegicus, miEAA, miRWalk GO mature

microRNAs (10):
- rno-miR-146a-5p
- rno-miR-182
- rno-miR-290
- rno-miR-30a-5p
- rno-miR-30b-5p
- rno-miR-30c-5p
- rno-miR-30d-5p
- rno-miR-30e-5p
- rno-miR-450a-5p
- rno-miR-96-5p
